# RNA methylation (GO:0001510)

Organism: Danio rerio
Source: FishEnrichr library GO Biological Process 2018
Set type: genes annotated to a Gene Ontology biological process

Genes (33):
dimt1l, fbl, ftsj1, ftsj3, gtpbp3, mettl1, mettl14, mettl3, mrm2, mto1, nop2, nsun2, nsun3, nsun4, nsun5, nsun6, si:ch211-225b11, si:dkey-85a20, tfb1m, tfb2m, tgs1, thada, thumpd2, thumpd3, trmt112,
trmt13, trmt44, trmt5, trmt61a, trmt61b, tyw2, tyw3, wtap
